# Partington syndrome

Organism: Mus musculus
Source: Alliance of Genome Resources disease annotations
Evidence codes: IEA electronic annotation

A syndrome characterized by intellectual disability, focal dystonia of the hands and dysarthria.

Associated genes (1):
- Arx (aristaless related homeobox): implicated via orthology, IEA based on ARX (Hsa)

Identifier: DOID:14744
Synonyms: mental retardation-dystonic movements-ataxia-seizures syndrome; MRX36; MRXS1; Partington X-linked mental retardation syndrome; PRTS; Russell-Silver-Like Syndrome with Skin Pigmentation
Parent terms: is a syndromic X-linked intellectual disability; is a X-linked recessive disease; is a pigmentation disease; is a visual epilepsy; is a Ataxia
